GO term: cGMP binding
Species: Canis lupus familiaris
Database: Gene Ontology annotations
Description: Binding to cGMP, the nucleotide cyclic GMP (guanosine 3',5'-cyclophosphate).
Identifier: GO:0030553
Synonyms: 3',5' cGMP binding; 3',5'-cGMP binding; cyclic GMP binding
Parent terms: is a cyclic nucleotide binding; is a guanyl ribonucleotide binding; is a anion binding
Aspect: molecular function
Evidence codes: IBA biological aspect of ancestor; IEA electronic annotation; ISS sequence or structural similarity

Genes annotated directly (1):
- CNGA1 (cyclic nucleotide gated channel subunit alpha 1): enables, IEA; ISS; IBA

Genes annotated directly: enables, IBA; IEA (4):
CNGA4, CNGB1, CNGA2, CNGB3

Genes annotated directly: enables, IEA (5):
CNGA3, PDE11A, PDE2A, PDE6G, PDE6H
